Disease: primary ciliary dyskinesia 36
Species: Rattus norvegicus
Database: Rat Genome Database disease ontology annotations
Description: A primary ciliary dyskinesia characterized by absence of outer dynein arms, defects in inner dynein arms, chronic airway disease and recurrent sinopulmonary infections, male infertility, and laterality defects in about half of patients that has material basis in hemizygous mutation in the PIH1D3 gene on chromosome Xq22.3.
Identifier: DOID:0111850
Synonyms: CILD36; DNAAF6-RELATED CONDITION; primary ciliary dyskinesia 36, with or without situs inversus; X-linked primary ciliary dyskinesia 36
Parent terms: is a primary ciliary dyskinesia
Evidence codes: ISO sequence orthology

Genes annotated directly (1):
- Dnaaf6 (dynein axonemal assembly factor 6): ISO from OMIM; ISO from ClinVar PMID:25741868
